Organism: Homo sapiens
Source: Probes & Drugs

Targets (4):
- JAK2 (Janus kinase 2): covalent; biochemical pActivity 5.3
- JAK1 (Janus kinase 1): covalent; biochemical pActivity 6.44
- JAK3 (Janus kinase 3): covalent; biochemical pActivity 7.62
- TYK2 (tyrosine kinase 2): covalent; biochemical pActivity 5.37

Compound: PD135201
